Disease: Blood Group Incompatibility
Species: Homo sapiens
Database: DisGeNET, all sources
UMLS: C0005806
Class: Disease or Syndrome

Score 0.1 to 0.3 (1):
ABO

Score below 0.1, mostly text-mined (5):
- ACP1 (acid phosphatase 1)
- ADA (adenosine deaminase)
- RUNX1 (RUNX family transcription factor 1)
- G6PD (glucose-6-phosphate dehydrogenase)
- SLC4A1 (solute carrier family 4 member 1 (Diego blood group))
